microRNA set: Osbpl2
Species: Mus musculus
Database: miEAA, miRTarBase mature

microRNAs (2):
- mmu-miR-26a-5p
- mmu-miR-136-5p
